Gene list: carnitine O-acyltransferase activity (GO:0016406)
Species: Danio rerio
Database: FishEnrichr library GO Molecular Function 2018
Set type: genes annotated to a Gene Ontology molecular function

Genes (9):
cpt1b, cpt1ab, crata, crot, cpt1aa, zgc:154046, cratb, cpt2, cpt1a2b
